Organism: Homo sapiens
Source: ChEA3 tissue library, brain
Content: genes co-expressed with the factor in samples of this tissue

Co-expressed genes (300):
MYOF, NIBAN2, PIEZO1, CAVIN1, ACTN4, S100A11, MYH9, ITGA3, ITPR3, TNFRSF12A, P4HB, CAPN2, TGFB1, TAGLN2, ECE1, FXYD5, TLN1, LOXL2, TCIRG1, ITGA5, ACTN1, PLP2, WDR1, TPM4, CTB-60B18.22,
S100A16, PFN1, SLC4A2, IRAK1, MMP2, FLNC, MYO1C, MSN, PXN, CALR, FLNB, EHBP1L1, GJD3, PERM1, FOXL1, CAV1, ANXA1, LASP1, CGB8, SEC61A1, SHC1, S100A6, FOSL1, NT5E, FLNA,
RRBP1, LGALS1, PKM, RAC2, ITGB3, FURIN, TK1, FN1, RHOC, LRRC59, ITGB1, S100A10, TGFBR2, ZYX, IGFBP6, LAMB1, KIRREL1, GANAB, EHD2, KRT80, TRAM2, G6PD, CGB7, CAVIN3, PLAU,
SBNO2, LAMC1, CD109, PDIA3, STEAP3, TGM2, KDELR2, KCNN4, ARSI, GRN, EIF4G1, LOXL1, HDLBP, SQOR, RTL3, MYL9, SURF4, IQGAP1, TXNDC5, HOXD11, AKR1C7P, TMEM109, AHNAK, TMCO4, SLC7A5,
GALNT2, PLEKHN1, MYL12A, HCG4P7, COL6A2, LIF, CD151, EMP3, E2F1, MGAT4B, MVP, SERPINE1, TIMP1, ERRFI1, ASPH, CHPF2, COPZ2, TUBB6, SERPINH1, PLOD1, COL5A1, TBX3, TNFRSF1A, EMP1, AC073621.2,
MCM5, FKBP10, HSPG2, CLIC4, PADI3, COL6A3, PLOD2, LAMA5, MMP14, LMNB2, VCL, SH2B3, CCND1, HEXB, TGFBI, FBN1, RAVER1, SQSTM1, XXBAC-BPG246D15.9, COL7A1, PPIB, EPSTI1, ALDH1A3, SLC16A3, BCL9L,
ARPC1B, SDC4, PLXND1, RP11-443P15.2, THBS1, CD70, TRAM1, CCN1, ANKRD52, ADGRE5, ETS1, P4HA2, CAST, KIF17, LOX, GGT8P, FOSL2, HLA-C, ARHGDIA, BNC1, PDLIM7, AK8, PVR, SLC1A5, FLII,
MARVELD1, UCN2, KRTAP2-3, QSOX1, PAPSS2, VIM, OSMR, LAMP1, LRRC15, KRT7, CSF1, SRPX, SMTN, TUBB4B, PRKCSH, HMGA1, S100A3, SZRD1, KLF5, PALM2AKAP2, ELK3, TOR4A, FSTL1, RRAS, SLC12A4,
PRSS23, GNG12, IGFBP3, PTGER2, RP11-350J20.9, TRGV7, TPM1, AC004231.7, CREB3L2, PLEKHG4, NFKB2, PERP, SND1, CNN2, APCDD1L, ENG, CTB-60B18.15, COL18A1, HLA-A, BORCS8-MEF2B, LRP10, TMPRSS15, ECM1, MT2A, GPRC5A,
SSC5D, SPOCD1, ABCD1, JPH2, CALU, CAP1, COL4A2, PPP1R14B, SYDE1, CLIC1, POGLUT3, IL24, PLEC, EIF3B, SERPINA6, KDELR3, CD276, EPS8L2, EFEMP2, TAP2, PPIC, DCBLD2, RHOD, CAPG, KRT18,
CKAP4, EPAS1, EVC, NACC1, EPHA2, PLOD3, GALNT10, CD63, CTSZ, AHR, SCARF2, HOXD13, CREB3L1, RPN1, PTK7, CST6, COL6A1, LMF2, FSTL3, TRBV7-3, SNAI2, CNOT12, HDGF, KRTAP1-5, ADGRF4,
CD68, SPARC, SEC24D, PDGFRB, SLCO2A1, AREG, CRTAP, TMED9, CPA4, TXNRD1, NQO1, PARVA, GPAT3, GNS, CTSA, RAB1B, PKP3, TSPO, BDKRB2, ARTN, IGF2R, STC1, ERGIC1, MLPH, B4GALT1

Transcription factor: ELF4 (E74 like ETS transcription factor 4)
